Organism: Candidozyma auris
Source: Gene Ontology annotations
Aspect: biological process
Evidence codes: IEA electronic annotation

Genes annotated directly (1):
- B9J08_000492: acts upstream of or within, IEA

GO term: formin-nucleated actin cable assembly
The aggregation, arrangement and bonding together of a set of components to form a formin-nucleated actin cable. A formin-nucleated actin cable is an actin filament bundle that consists of short filaments organized into bundles of uniform polarity, and is nucleated by formins.
Identifier: GO:0070649
Synonyms: formin-nucleated actin cable formation
Parent terms: is a parallel actin filament bundle assembly; is a formin-nucleated actin cable organization
